Malignant Female Reproductive System Neoplasm
Homo sapiens, Enrichr library DisGeNET

Set type: genes associated with a disease
Resource: https://www.disgenet.org

Genes (16):
- CTU1 (cytosolic thiouridylase subunit 1)
- MRC1 (mannose receptor C-type 1)
- PGR (progesterone receptor)
- HSPB3 (heat shock protein family B (small) member 3)
- TP53 (tumor protein p53)
- BRCA1 (BRCA1 DNA repair associated)
- HSPB1 (heat shock protein family B (small) member 1)
- JAK1 (Janus kinase 1)
- ESR1 (estrogen receptor 1)
- HSF1 (heat shock transcription factor 1)
- BRCA2 (BRCA2 DNA repair associated)
- MUC16 (mucin 16, cell surface associated)
- HSPB2 (heat shock protein family B (small) member 2)
- PEG3 (paternally expressed 3)
- RARB (retinoic acid receptor beta)
- NBR1 (NBR1 autophagy cargo receptor)
